# GFI1 (growth factor independent 1 transcriptional repressor)

Organism: Homo sapiens
Source: ChEA3 tissue library, pancreas
Content: genes co-expressed with the factor in samples of this tissue

Co-expressed genes (300):
RAC2, GPSM3, PIK3CG, TRAT1, ARHGDIB, ARAP2, TXK, TAGAP, NKG7, STK10, STK17B, SKAP1, GIMAP2, ERBIN, CX3CR1, TMEM71, TBX21, GZMA, ICAM3, GZMH, BCL2, EVI2B, GVINP1, LCP2, CYTIP,
GIMAP7, FLI1, TRGV7, FAM78A, PRKCQ, IKZF1, SASH3, CD48, ARHGAP25, GIMAP5, ANP32B, SNX20, VAV1, KLRB1, GAPT, MEOX2, DOCK2, HCLS1, IRAK3, P2RY10, AIF1, AL078584.1, GIMAP4, NCR3, FGFBP2,
GIMAP6, TRAF3IP3, SYTL3, STK4, CD52, TRAC, LYN, RAB8A, GZMB, PLEK, GIMAP8, TIPE2, IRF8, AC013264.1, XXBAC-BCX360G3.2, XXBAC-BPG554J19.2, RCSD1, GNGT2, FASLG, APBB1IP, PRF1, CD244, DEF6, STX11, ZNF831,
NCF1B, ANO2, PIP4K2A, C1orf115, TBC1D31, STAP1, CST7, PPP1R16B, CASP1, DOCK8, CEACAM21, LCP1, FYB1, THEMIS, RASSF3, PTPRCAP, IL16, LCK, BTLA, GIMAP1, CD2, BCL2L2-PABPN1, MORC3, SRGAP2D, CD247,
ADGRE1, PIK3R5, RGS19, C19orf38, IPCEF1, AC009950.1, MYO1G, SP140, ARHGEF6, TFEC, H4C13, C11orf21, TRGC1, FCRL6, CD5L, MEF2C, NCF2, DIAPH1, FTH1P22, IRAG2, APOL3, FCGR3A, BTK, BCL11B, PYHIN1,
ERG, LILRA1, LILRA4, GMFG, PRKCB, ABI3, GAB3, BIN2, CCL14, RASSF2, EVI2A, WAS, MATK, NFATC2, CALHM6, MNDA, PPP1R18, SLA, JAML, PILRA, TYROBP, SELL, CLEC10A, SH2D1A, UBASH3A,
LY86, RP11-75L1.2, RBL1, DOK2, FGR, GNLY, CD3E, AC079325.6, BANK1, GPR65, MOB3A, HCK, TASL, TPO, ARHGAP30, SH2D2A, TRGC2, NME8, CLC, CTB-133G6.1, SAMHD1, RIPOR2, NCKAP1L, H3C11, FNBP1,
CLECL1, NIN, SCLT1, PTPN22, TRBC1, GBP5, TNFSF8, SIGLEC9, NFE2, L3MBTL3, PHOSPHO1, C1orf162, CEACAM3, PRKCH, IRF4, DAPP1, FCHSD2, KLF1, IRF2, CXCR1, NCF1, IL2RB, ZEB2, MBNL3, PLAC8,
SIGLEC17P, SAMSN1, COTL1, TRAK2, FCGR3B, SLAMF6, H2AC8, DTHD1, CAMK4, FLACC1, FCER1G, CCDC69, GYPC, IFNG, NMI, ARHGAP9, LSP1, TRIM34, WIPF1, MBD2, GPR174, RP11-849F2.7, H2BC7, PVRIG, PSTPIP2,
H2BC14, CDYL, CYRIA, ST8SIA6, LAIR2, TNF, APOBEC3G, H2AC16, CYBB, FAM30C, SLC25A37, MYL4, ADGRE3, PAGE2B, KLRC4-KLRK1, FGD3, MPEG1, TNMD, RASA2, SPTA1, RGS10, FRMD3, PTPN6, SH2D1B, ZNF366,
CD53, STK39, BCL2A1, AKNA, BTNL10P, PTPRC, LTA, RBM38, ARHGAP15, TRIM10, CD38, MBNL1, CSK, H4C6, RASA3, CD28, H3C10, S100A9, HNRNPA3P6, THEM5, PLEKHA2, EPB41, AC005086.3, CTSW, RASGRP4,
NLRC4, AIF1L, FABP4, H1-3, ZNF75A, TLR4, WDFY4, TEC, NFATC3, GIT2, C17orf67, TRBC2, TRBV29-1, BANP, PTPN12, LRRK2, P2RY13, RP4-576H24.2, PALMD, MYO1F, H2AC14, GYPB, TCL1A, S100A8, YY1AP1
